Organism: Homo sapiens
Source: DisGeNET, all sources
Class: Neoplastic Process

Score 0.3 or more (5):
MED12, RARA, KMT2D, FLNA, SETD2

Score below 0.1, mostly text-mined (95):
EGFR, TP53, KIT, LOC110806263, TERT, ESR1, AR, CD34, CDKN2A, RCAN1, ESR2, HIF1A, MDM2, MMP2, PDGFRA, PIK3CA, PIK3CB, PIK3CD, PIK3CG, RPE65, TWIST1, UVRAG, TP63, RCAN2, CKAP4,
RASSF1, DNAJC5, MIR21, ACTB, AKT1, CCND1, BRCA1, CA9, CDK4, CTNNB1, DCN, DPT, ERBB2, FASN, FGFR1, FHIT, FOXC2, MTOR, NR3C1, HTC2, IGF1R, IGF2, ILK, KIF22, MLH1,
MMP9, MMP14, MYC, NRAS, NTRK1, S100A4, CCL18, CCL19, CCL20, CXCL12, SDHA, SDHB, SPARC, SSR1, ZEB1, TSC1, VIM, CXCR4, HMGA2, GEMIN2, TNFRSF25, INPP4B, SCAF11, ZBED1, NHERF2,
TOX, ZEB2, HOXB13, POSTN, TRAM1, PRAME, OBP2A, IL22, FOXP3, IMPACT, ZNF410, IL21, RBM15, VTCN1, CD276, SIK1, MIR155, MIR335, SIK1B, H3P10

Disease: Phyllodes Tumor
UMLS: C0010701
